Organism: Arabidopsis thaliana
Source: Gene Ontology annotations
Aspect: cellular component
Evidence codes: HDA high-throughput direct assay; IBA biological aspect of ancestor; IDA direct assay; IEA electronic annotation; ISS sequence or structural similarity

Genes annotated directly (56):
- FSD1 (Fe superoxide dismutase 1): is active in, IBA
- FSD3 (Fe superoxide dismutase 3): is active in, IBA | located in, HDA PMID:16326926; IDA PMID:18996978
- AT3G43910 (MutS2): colocalizes with, IBA
- PTAC2 (plastid transcriptionally active 2): located in, HDA PMID:16326926
- EMB3114 (Mitochondrial transcription termination factor family protein): located in, IDA PMID:33391315; IEA
- FSD2 (Fe superoxide dismutase 2): is active in, IBA | located in, HDA PMID:16326926; IDA PMID:18996978
- BPG2 (P-loop containing nucleoside triphosphate hydrolases superfamily protein): located in, IDA PMID:38686791
- PTAC9 (plastid transcriptionally active 9): located in, HDA PMID:16326926
- rpoA (RNA polymerase alpha subunit): located in, HDA PMID:16326926
- FLN2 (fructokinase-like protein): is active in, IBA | located in, HDA PMID:16326926; IDA PMID:20511297; IEA
- AT5G42310 (Pentatricopeptide repeat (PPR-like) superfamily protein): located in, IDA PMID:28261232
- AT3G12930 (Lojap-related protein): located in, IDA PMID:27818379
- AT5G48470 (uncharacterized protein): is active in, IBA | located in, IDA PMID:24132784; IEA
- GYRB1 (DNA gyrase subunit B): located in, HDA PMID:16326926
- PTAC4 (plastid transcriptionally active 4): located in, HDA PMID:16326926
- PTAC17 (plastid transcriptionally active 17): located in, HDA PMID:16326926
- GYRA (DNA GYRASE A): located in, HDA PMID:16326926
- PTAC6 (plastid transcriptionally active 6): located in, HDA PMID:16326926
- ATNTH1 (DNA glycosylase superfamily protein): is active in, IBA | located in, IDA PMID:19372224; IEA
- PDE312 (Nucleic acid-binding, OB-fold-like protein): located in, HDA PMID:16326926
- PTAC13 (plastid transcriptionally active 13): located in, HDA PMID:16326926
- rpoC2 (RNA polymerase beta'' subunit): located in, HDA PMID:16326926
- MEE40 (Pentatricopeptide repeat (PPR) superfamily protein): is active in, IDA PMID:37311175
- FLN1 (fructokinase-like 1): is active in, IBA | located in, HDA PMID:16326926; IDA PMID:20511297; IEA
- PTAC5 (plastid transcriptionally active 5): located in, HDA PMID:16326926; IDA PMID:23922206; IEA
- ARP (apurinic endonuclease-redox protein): located in, IDA PMID:19372224; IEA
- PTAC15 (plastid transcriptionally active 15): located in, HDA PMID:16326926
- RPL12-A (ribosomal protein L12-A): located in, HDA PMID:16326926
- MRL7 (polyadenylate-binding protein 2-binding protein): located in, IDA PMID:21515910; IEA
- HSP21 (heat shock protein 21): is active in, IBA | located in, IDA PMID:23922206; IEA
- AT5G66470 (GTP-binding protein Era-like protein): located in, ISS; IEA
- AT5G65220 (Ribosomal L29 family protein): located in, HDA PMID:16326926
- MURE (ALBINO OR PALE-GREEN 13): located in, HDA PMID:16326926
- AT5G08720 (polyketide cyclase/dehydrase/lipid transporter): located in, IDA PMID:26307378
- PSI-P (photosystem I P subunit): located in, HDA PMID:16326926
- AT2G26840 (MutS2): colocalizes with, IDA PMID:28495749; IBA | located in, IDA PMID:28495749; IEA
- POLGAMMA1 (polymerase gamma 1): located in, HDA PMID:16326926
- WHY3 (ssDNA-binding transcriptional regulator): located in, HDA PMID:16326926
- PTAC16 (plastid transcriptionally active 16): located in, HDA PMID:16326926; IDA PMID:22616989; IEA
- RABE1b (RAB GTPase homolog E1B): located in, HDA PMID:16326926
- PTAC3 (plastid transcriptionally active 3): located in, HDA PMID:16326926
- UVR3 (DNA photolyase family protein): located in, IDA PMID:39080534
- WHY1 (ssDNA-binding transcriptional regulator): located in, HDA PMID:16326926
- TRX z (Thioredoxin z): located in, HDA PMID:16326926
- PTAC18 (plastid transcriptionally active 18): located in, HDA PMID:16326926
- PTAC14 (plastid transcriptionally active 14): located in, HDA PMID:16326926
- rpoB (RNA polymerase beta subunit): located in, HDA PMID:16326926
- rps3 (ribosomal protein S3): located in, HDA PMID:16326926
- AT3G13120 (Ribosomal protein S10p/S20e family protein): located in, IDA PMID:38686791
- PTAC12 (plastid transcriptionally active 12): located in, HDA PMID:16326926
- SIR (sulfite reductase): located in, ISS; IEA
- PTAC7 (plastid transcriptionally active7): located in, HDA PMID:16326926
- NTH2 (endonuclease III 2): is active in, IBA | located in, IDA PMID:19372224; IEA
- rpoC1 (RNA polymerase beta' subunit): located in, HDA PMID:16326926
- PRIN2 (Serine/Threonine-kinase): is active in, IBA | located in, IEA
- PAC (pale cress protein (PAC)): located in, IDA PMID:28805278

Genes annotated directly: located in, IEA (4):
AT1G17160 AT3G19810 MFP1 RAP

GO term: chloroplast nucleoid
The region of a chloroplast to which the DNA is confined.
Identifier: GO:0042644
Parent terms: is a plastid nucleoid; part of chloroplast stroma
